Organism: Homo sapiens
Source: ChEA3 tissue library, ovary
Content: genes co-expressed with the factor in samples of this tissue

Co-expressed genes (300):
PRAMEF26, AC234582.2, AHCYP5, UBE2Q1, CORT, PTP4A1P4, CTB-147C22.3, DNAJC5G, CKS1BP7, EIF4EBP1, RP11-811I15.1, RAB11FIP1, AC104532.2, METTL25B, WARS1, HMX1, CXCL16, LBH, CSH1, GARS1, FTH1P15, HDGF, TRIM54, PRAMEF9, CTD-3074O7.11,
URGCP-MRPS24, IDO1, UNC93A, AP003419.11, EBI3, SLC7A1, ADAR, PYGO2, RP11-849F2.10, CHAC1, ARHGAP29, RP13-444K19.1, INHBE, UBD, YY1AP1, RNF167, PI3, RAI14, RP11-697N18.1, RP11-616K6.1, PLPBP, ASNS, ST6GALNAC1, NOS2P1, TRIB3,
MTHFD2, HOXD4, RP11-104C4.4, EFHD1, AC079776.6, RP11-863K10.4, SHMT2, XXBAC-BPG34I8.3, XXBAC-BPG181B23.6, MROH5, H1-0, NSD3, CTH, FGF18, BRF2, CKS1BP3, XPOT, CTC-463N11.1, DAP3, MRPL24, CPT1A, RP11-15K19.2, SNX5P1, RPL22L1, FNTA,
AC005336.4, ZNF816-ZNF321P, PRCC, RP11-3J10.7, SH2D4B, RP11-529F4.1, HSPA9, SCRN1, BLOC1S2P1, HS6ST1, PPP1R14A, MOCS1, GCLM, SQSTM1, HMGA1P5, ENSAP2, S100A14, OGT, EIF3J, NOLC1, GRPEL2, AC234582.1, ATF4, ASNSP4, RPL4,
LSM1, MT-ND4, LAMP3, TRIM8, RBPMS2, ASH2L, PPM1G, FLAD1, PPIAP29, CXCL11, HDAC9, HMGB1P10, POLDIP2, MIS12, SNRPGP2, PTGS1, TSR1, CCDC9B, SH2D2A, PFN1, CREBZF, TLCD1, RP11-1012A1.4, AQP5, RP11-26J3.4,
NT5C3AP1, THAP10, SUZ12, SESN2, SENP3, TXNRD1, FIGNL1, TMEM70, C19orf73, GBA1, C1QBP, SUPT7L, RPS10-NUDT3, PREB, TPD52, AFAP1L2, MIEF1, KHDC4, CHMP4C, RPL17P35, XXBAC-BPG246D15.9, NT5C2, PMVK, P2RY2, HMGN2P3,
SLC1A4, PLPP5, CCT5, CEBPG, TCEA1P2, GTPBP2, GPATCH4, ZBED3, KLK14, SNRPFP1, IDH1, DARS2, MLF2, FABP5P1, TGM7, PTPN11, DDX21, KLK10, PRAME, AHRR, PVR, HOXD8, RPL23A, CIAO1, UPK3BP1,
RP11-317N8.4, VDAC3, TBPL2, ANKRD33B, FRG1GP, NFKB2, TARS1, CCDC92B, TGM2, FXR2, KLHL5, CTA-246H3.11, LCN2, LRRC8D, PDIA3, MT-CO1, HOXD9, TRMT61B, RP11-272G22.3, WDR43, PDCD11, CCND1, DDX56, CLUH, ERLIN2,
MTX3, ADM5, RP11-390G14.1, RP4-612B15.2, HOXD1, TP53, SLC50A1, MIX23P1, MSTO2P, GRAMD2B, GLO1, RRS1, SRPK1, ENTREP3, RP1-249H1.3, DDHD2, TRIM25, ISY1-RAB43, RP11-443P15.2, CAMK2N2, HSPD1, PPFIA1, RPL23AP69, CHCHD10, ADAM15,
SRXN1, RPL23AP59, AURKA, ATP2A2, RP11-796G6.1, CDC25C, MEMO1P1, HSPE1P3, SUPT16H, SUPT6H, RIPK2, EIF2AK1, SFXN1, TMA16P1, RP11-48B14.1, RUFY1, BTF3L4P2, RP11-114F3.5, PPIL1, PTGR3, HCG4P8, RSAD1, GRIA2, ALOXE3, LTAP1,
NFE2L3, DVL2, MTMR10, ZNF594, STARD7, HNRNPAB, ZNF768, YKT6, FGF21, MRPL2, MAK16, MT-ATP6, ZDHHC23, ARMC10P1, FOXD3, CBX3, AC011933.2, EIF2S2, TCIM, PAFAH1B1, DENR, UBE2G1, GPS2, RP11-564D11.3, BOD1,
ESRP1, DCLRE1A, C17orf107, ZFAND1, CDCA5, TMT1B, AJAP1, DDX50P2, ENOPH1, TCOF1, RAVER2, SLC4A1AP, POU2AF2, EWSR1, MPDU1, CERS2, RGS10, RP11-256K7.1, LYSMD2, TM2D2, AC105402.3, IL17D, KLK13, MTND4LP14, GBP1

Transcription factor: HHEX (hematopoietically expressed homeobox)
